Factor: CTBP1 (C-terminal binding protein 1)
Species: Homo sapiens
Database: ChIP-Atlas target genes
Method: ChIP-seq peaks within 1 kb of the transcription start site, averaged over public experiments; at most 1,000 genes are listed

Genes ranked by mean peak score (1000):
TBC1D5, RBBP8NL, CBLN1, WWOX, PARD6B, STX16, ABCA5, MAP7, PDIA4, SQLE, ARFGEF2, GRHL2, ASF1B, ZNF165, GSTA4, MTRNR2L2, JPT2, NDUFS3, KBTBD4, ATP2B1, SSBP1, NME1-NME2, NME1, NUDT3, FZD1,
TRIM37, LRRC45, CENPX, AP3S2, SYT11, GON4L, STRBP, CFAP54, NUF2, NOL8, CENPP, PPP2R5A, SMG8, PEX3, ADAT2, RBBP5, MTRNR2L8, ALKBH5, PIN1, BRWD1, ITGB3BP, EFCAB7, TUT1, DCLRE1B, AP4B1,
SF3A3, PGP, GXYLT1, TBC1D22A, USP32, SUPT7L, SLC4A1AP, MRPL40, HIRA, COG2, PPP6R3, SDF2L1, STX18, TRIP4, EPRS1, COX16, NCOA5, YPEL1, NOP16, HIGD2A, RC3H2, KDM7A, SMARCD2, REXO4, PDE8A,
POFUT4, CEP85, FANCA, SLX9, SPATC1L, COMMD2, SLC25A51, TRMT2A, RANBP1, PHF1, WDR45, MXD4, UBE2L3, RIMBP3C, RIMBP3B, TMEM222, PSMD6, CIZ1, SLC44A1, ASNS, MYBL1, RIMBP3, KLF13, DNMT1, NCOA3,
FASN, WDR74, ZNRF2, CRKL, MEX3B, ATAD3A, DGCR8, TMEM250, DSTYK, RPS7, FAF1, ZNF773, UTP3, USPL1, HMGB1, TRUB2, COQ4, PUSL1, ACAP3, LRP12, GBA1, DMAP1, TDRKH, TRIM33, NUP107,
DNAJC18, TET3, MED23, MRPL21, IGHMBP2, MRPS31, NDUFS7, THEM6, ZBTB45, SLC33A1, SACM1L, NUP214, KPNB1, ANKRD36, NUDT15, E4F1, GTF2H2, GTF2H2C_2, ANKRD36C, METTL9, SMG7, LRRC10B, MRNIP, MAZ, POT1,
ALDH3B2, PXMP2, POLE, SFR1, THAP7, CCDC174, MRPS23, PPM1D, RABIF, DDX46, EIF2D, H2AZ2, ZNF408, ARHGAP1, FAM228B, DIP2A, TDP2, ACOT13, LZTR1, KLHL20, SAYSD1, GTF2H2C, ADRM1, DGAT1, TAF3,
TMEM191B, NUDT18, HNRNPAB, ZNF76, DHRS13, TACO1, ABCB10, PDXDC1, KIFC1, AURKAIP1, BMS1, NFKBIL1, ATP6V1G2, DAG1, USP36, CCAR2, SF3B6, PPP5D1P, CALM3, TIPARP, CDC73, NOTCH2NLC, TOR1AIP1, SH2B1, H4C8,
BICD1, PLS1, FYN, TOP3B, SLC24A1, INTS14, RTL10, GNB1L, INSIG1, PPARGC1A, NRF1, TFAP2C, HAGH, FAHD1, RGPD2, RGPD1, IDI1, ERRFI1, RRP15, EIF1AD, BANF1, SPRING1, RNFT2, SNAP47, JMJD4,
MYPOP, MANF, USP30, ATAD2, GYG1, SLC25A53, TRAF2, HNRNPD, ZSWIM7, TTC19, PKD1, MAPK7, B9D1, YJU2, GOLGA3, OLA1, UBXN4, TANGO2, INTS12, GSTCD, SEC13, CZIB, RWDD1, RPL37, PRAME,
GAN, ZBTB2, MTBP, MRPL13, LYRM1, MRPL44, DCP1A, FRA10AC1, PKP4, UNC5B, RABGAP1L, ISG20, ALG10B, GTF2H4, PUF60, INTS15, LOC100287896, LIPT2, PPP1R3E, KIF1B, MRPL16, SLTM, TNPO3, GET1-SH3BGR, GET1,
TARBP1, UBE2O, POLE4, AANAT, ARHGAP35, ZNF419, CIAO3, CCDC88A, ZBTB21, LRP6, TECR, NSA2, GFM2, DNAJB1, TNIP2, RNF130, ACTR5, YTHDF2, VAPB, SIX5, ALDOA, TAF1B, FAM227B, DTWD1, CSTPP1,
TADA2B, CFAP184, GATAD2A, HTR5A, SLC45A4, MTRFR, UBE3B, VILL, MAP3K3, WDR24, ZCCHC14, COP1, RGL1, PGAM5, SLCO4A1, KCTD5, FOXK2, EXOSC6, CCDC59, TRIB1, GRHL1, KLHL12, CCDC148, LSM2, UCK2,
POLR3B, PCBP2, SARAF, PRKCE, ATXN7, RPL27, GNA12, STAG1, ZMPSTE24, ZNF891, ZNF10, BICDL1, GP1BB, VPS13B, WDR41, SLC25A32, DCAF13, SNAP29, PI4KA, PFDN4, WDR36, PMS1, ORMDL1, AP4E1, TPBGL,
CDS1, PPP6R1, USP20, CNOT6, C9orf78, TBCD, DCAF10, TRAPPC9, KIF21A, IFT56, DDX1, THAP12, GVQW3, USP42, PPT1, ASAP2, TMTC3, CEP290, MRPS18C, KDM1A, HELQ, P2RX6, B3GALT4, WDPCP, MDH1,
CCNL1, NOTCH2NLA, LRRC26, TP53BP2, ZNF487, DGCR6L, MITD1, SACK1A, ARPC5, LANCL2, SRGAP1, SS18L1, RTEL1, PSMA7, ARHGAP28, SF3B2, ZSCAN22, INO80C, CHD1L, PAXBP1, HNRNPLL, TARS3, TBC1D7-LOC100130357, TBC1D7, RELT,
TMPRSS11F, TMEM248, MAP4, MAP3K5, CALM2, THEM4, SS18, DRG2, TUBD1, RPS6KB1, PRRG2, NOSIP, CORO7-PAM16, CORO7, POLG2, ARL2BP, TCAF2, BCAS1, SEC22B, MRPL48, PTPN18, MARCHF2, JMJD1C, CDC42SE1, HEBP2,
MESP2, TTC9C, HNRNPUL2, MKRN2, POLR2J3, SLC25A24, DPY19L4, PIAS4, RSAD1, CIB3, TMEM170A, IPO4, SSNA1, RBM28, PPIP5K2, GIN1, ANAPC2, AFF1, AHCYL1, TALDO1, CNNM3, ANAPC11, ALYREF, MFSD8, CENPBD1P,
ABHD18, TMEM9, ST3GAL3, MPHOSPH6, SCAND1, ORAI3, ESCO1, NDUFB3, HYCC2, TUBGCP5, ANKRD36B, TMEM60, PHTF2, SIRT5, PPP1CB, UQCC6, SLBP, TPMT, KDM1B, RAB5A, EFHB, TPR, ODR4, ATP1B1, NUP155,
GPN3, FAM216A, PDS5A, IQCH, AAGAB, PGD, CHRNA5, TSN, EXD2, SLC6A6, ELP1, ASB6, ABITRAM, NR1H3, ACP2, C3orf80, NR1H2, COXFA4, RNF43, MTIF2, SOCS5, TMEM242, HNRNPA0, FZD8, VPS13A,
MRPL38, KIF22, HUS1, CEP68, DNAJC25-GNG10, DNAJC25, RTF2, KRR1, MAF1, CST6, ADARB1, WDR47, TBL3, ZC3H6, TPD52L1, TEDC1, C18orf21, MINDY2, LRRC37A3, ZDHHC5, NKIRAS1, MYL12B, EVL, STAT6, ALKBH3,
ZFP1, TTC4, BATF, DYNC2I2, RTN4, RALGPS1, MACROD1, FGD4, HMBS, TSLIG1, RTTN, RBBP4, KANSL3, EXOG, PRKACA, COPS7B, MIOS, UNC13B, LSR, CSTF1, AURKA, BDH1, TMEM45A, TUBB4B, LUC7L2,
INKA2, FAM133B, MAPK1IP1L, SRSF1, DENR, TATDN3, NSL1, AGK, DCXR, ZCCHC3, NSD2, SYT7, ZBTB42, HEXB, STOML2, HES1, DDX20, ITGAV, CEMP1, ZNF503, COPS4, UBE3C, MTMR4, VARS1, MAN1B1,
DUS2, DDX28, SPINK4, ISY1-RAB43, ISY1, YIPF2, TIMM29, LAMP1, METTL8, DCAF17, TFPT, PRPF31, PRRT3, LHX2, CABIN1, EFNB2, PRKAR1A, RANBP9, ALG10, MESP1, MAN2A1, LAMTOR5, H4C15, H4C14, FOSL2,
AGTPBP1, SEC11A, ELK4, SEC22C, TBCCD1, MTG1, MRTFB, OPA1, RAPGEF2, TADA1, CAMKK2, SELENOH, MZT2A, RSPH3, RREB1, KIAA0319, SET, HIPK1, ZNF18, SLC25A5, TSFM, NUP153, WASF1, SNRPB, ABCA3,
PTPDC1, TRNT1, DPYSL2, TBL1X, LSM5, RUBCN, PARP1, CMIP, EZH2, WASHC2C, RPS20, PSMG1, SLC35E2A, PRKAB2, AMZ2, ATF3, ZC3H15, ADK, HLCS, SLC39A13, B4GAT1, MTMR9, ATXN2L, XYLB, DNAJC5,
MPZL3, SLC25A37, CLCN3, TTI2, HOXC5, HGH1, RNFT1, RFXANK, BORCS8, INTS10, RHEBL1, FCHO2, ZC3H14, NOL7, EIF3F, RER1, NR2C2, MORN1, BARHL1, FAM168A, SH3GLB1, E2F7, BNIP1, FLYWCH1, NAV2,
PET117, KAT14, TLE3, PIGA, CDK5RAP1, TMEM41A, IRF9, ERP27, APPBP2, KCNK5, IFTAP, ABT1, CABLES2, NIP7, COG8, CNTRL, C5, SS18L2, NPAS4, FAM3C, ZRSR2, NFE2L2, NKAP, SPNS1, CYCS,
GPHN, RBM45, RAB18, CDCA4, RANBP2, BAG6, LLGL2, MCUR1, PDCD6, SUCO, CHAMP1, C10orf88, INPP5K, GUK1, CALM1, ADPRHL1, ZNF652, LEMD3, CPPED1, SLC35A4, DHDDS, APBB3, LSM4, RBM8A, ACOT4,
IQCK, GFER, CNOT8, SPEN, EID2B, RCN2, SRI, DLK2, TAX1BP3, EMC6, CYREN, SLC27A4, PIKFYVE, CGGBP1, C3orf38, ANPEP, PRC1, NBPF1, EFCAB14, UCHL5, RO60, PPP4R3A, MICU2, TEFM, SCNM1,
PPIL2, LYSMD1, GSK3A, PMPCB, PAFAH2, MRPL1, GREB1, NDUFB2, C1orf53, RHPN1, GCLM, ZNF84, BNIP3L, METTL2A, DNAJB12, RAB6B, OTUD7B, LDLRAP1, YJU2B, SMAP1, NDUFAF6, GTF3C3, YARS1, S100PBP, VAMP5,
H2BC26, CFAP410, EEPD1, ZKSCAN8, GNB2, GNAL, PIK3R3, INAFM2, SPACA6, AATF, TPK1, SLC7A1, SNX17, EIF2B4, WDR25, WARS1, RNF187, NBPF15, ARMC2, FBRS, CCNI, THOC3, OGDH, TDRD7, STPG1,
NIPAL3, TCAIM, NMNAT1, LZIC, SNRPE, NXT2, CRBN, PUS10, LRRC20, CEP131, HIBCH, MTF2, MDM4, GTPBP3, WHR1, MAN2C1, DXO, DRAP1, DCBLD2, C11orf68, SRCAP, RIF1, LOC730183, FBXW7, CTNNB1,
EDC4, PCTP, CYSTM1, ZNG1E, FGF9, ZBED5, TBC1D19, NUP54, ASL, SLC25A36, HSPE1-MOB4, HSPE1, HSPD1, TOE1, MUTYH, SP6, SIKE1, TMEM208, FBXL9P, BBS1, SLC16A6, ARSG, RAC3, PCGF5, NOTCH2,
SKIC2, NELFE, ENOSF1, CYP20A1, RFFL, CLTC, WDR45B, LTA4H, PGBD2, MLEC, JOSD2, ERBIN, ESYT2, CASC3, AHI1, NSUN3, MMACHC, DHFR2, CCDC163, TMEM101, PUS7, OSGIN2, NT5DC3, CSTF2T, RNPS1,
C15orf61, PCNA, MXI1, STRADA, LEO1, TSSC4, RBSN, PARL, ACBD6, ZNF721, PIGG, BLOC1S4, SRSF4, MAPK1, PPP1R37, IBA57, TPD52L2, RHEB, NRXN2, FOXO3, ZNF335, PEX13, SOCS2, OTUD1, H2AC25,
GABPB2, WDR35, DFFB, CYP51A1, CEP104, UIMC1, TMEM14B, HNRNPA1L2, IMMT, FANCD2, DDIT4, PLK3, NME7, CAMSAP2, BLZF1, UBAP2L, LTAP1, MTOR, LARP4B, NDUFAF1, SNX8, HMG20B, FMC1-LUC7L2, FMC1, EBAG9,
RIC8B, CYBC1, CEP135, BCL2L11, VIRMA, TSEN15, SLC12A2, RBL1, CD55, MVK, C19orf48P, TRDMT1, CCNC, CAT, KEAP1, SNX10, CCNDBP1, PDCD2, DHX40, VTA1, STOX1, SETD1A, NMBR, ZNHIT3, EFHC1,
XPO5, WRNIP1, POLH, VPS52, STK40, SDF4, RPS18, FAM53A, CLGN, B3GALT6, RAB10, MACIR, CFAP20, FBXO22, BCR, OSTF1, NMRK1, DDX18, YWHAZ, DDX59, PKM, PCYOX1L, GFOD1, CLCC1, PRMT2,
SAGE1, PTH2, GRPEL2, GFY, CT45A10, SLC38A1, REEP3, EED, ZNG1C, AP5S1, PDS5B, PCMT1, TMEM259, RUVBL1, RPS26, GORASP2, EPS15, RNF125, PPOX, DYRK3, RIPK1, GSTP1, FBXO31, H4C3, EXOC2
